Organism: Homo sapiens
Source: CellMarker 2.0
Tissue: Articular Cartilage
Condition: normal

Marker genes (36):
- ASPN (asporin): experiment (PMID 30026257)
- NT5E (5'-nucleotidase ecto): experiment (PMID 30026257)
- TPPP3 (tubulin polymerization promoting protein family member 3): experiment (PMID 30026257)
- AKR1C2 (aldo-keto reductase family 1 member C2): experiment (PMID 30026257)
- CRLF1 (cytokine receptor like factor 1): experiment (PMID 30026257)
- F5 (coagulation factor V): experiment (PMID 30026257)
- AOC2 (amine oxidase copper containing 2): experiment (PMID 30026257)
- PPIC (peptidylprolyl isomerase C): experiment (PMID 30026257)
- CAPS (calcyphosine): experiment (PMID 30026257)
- TGFBI (transforming growth factor beta induced): experiment (PMID 30026257)
- STEAP1 (STEAP family member 1): experiment (PMID 30026257)
- CRIP1 (cysteine rich protein 1): experiment (PMID 30026257)
- GALNT16 (polypeptide N-acetylgalactosaminyltransferase 16): experiment (PMID 30026257)
- AMTN (amelotin): experiment (PMID 30026257)
- CRTAC1 (cartilage acidic protein 1): experiment (PMID 30026257)
- COL5A1 (collagen type V alpha 1 chain): experiment (PMID 30026257)
- GALNT15 (polypeptide N-acetylgalactosaminyltransferase 15): experiment (PMID 30026257)
- SOX11 (SRY-box transcription factor 11): experiment (PMID 30026257)
- ABI3BP (ABI family member 3 binding protein): experiment (PMID 30026257)
- OSTC (oligosaccharyltransferase complex non-catalytic subunit): experiment (PMID 30026257)
- SEMA3C (semaphorin 3C): experiment (PMID 30026257)
- PTGES (prostaglandin E synthase): experiment (PMID 30026257)
- SLC7A2 (solute carrier family 7 member 2): experiment (PMID 30026257)
- COL3A1 (collagen type III alpha 1 chain): experiment (PMID 30026257)
- COL15A1 (collagen type XV alpha 1 chain): experiment (PMID 30026257)
- PART1 (prostate androgen-regulated transcript 1): experiment (PMID 30026257)
- SRPX2 (sushi repeat containing protein X-linked 2): experiment (PMID 30026257)
- TNC (tenascin C): experiment (PMID 30026257)
- ADAMTS5 (ADAM metallopeptidase with thrombospondin type 1 motif 5): experiment (PMID 30026257)
- TNFAIP6 (TNF alpha induced protein 6): experiment (PMID 30026257)
- FAP (fibroblast activation protein alpha): experiment (PMID 30026257)
- S100A4 (S100 calcium binding protein A4): experiment (PMID 30026257)
- MXRA5 (matrix remodeling associated 5): experiment (PMID 30026257)
- GOLGA7B (golgin A7 family member B): experiment (PMID 30026257)
- DPT (dermatopontin): experiment (PMID 30026257)
- THBS3 (thrombospondin 3): experiment (PMID 30026257)

Cell type: Prehypertrophic chondrocyte, Articular Cartilage
Papers: Single-cell RNA-seq analysis reveals the progression of human osteoarthritis. Annals of the rheumatic diseases 2019 (PMID 30026257)
